# RIFR(WBbt:0003934)

Organism: Caenorhabditis elegans
Source: WormEnrichr library Anatomic Associations WormBase 2018
Set type: genes associated with an anatomical structure

Genes (15):
cho-1, dop-5, magi-1, pbo-5, pdfr-1, plc-1, rig-6, riok-1, sra-11, syg-1, top-1, unc-17, unc-47, unc-7, unc-9
